# ZNF695 (zinc finger protein 695)

Organism: Homo sapiens
Source: ChEA3 tissue library, cervix
Content: genes co-expressed with the factor in samples of this tissue

Co-expressed genes (300):
AHCTF1, NAA25, POLQ, NPIPB6, TAS2R15P, WDR33, MCM8, GEN1, REV1, KIF23, UMPS, SMG1P2, SPIN3, FANCB, DNM1L, NUP107, PMS1, ATR, DNA2, WDR75, SHTN1, ANAPC1, RIF1, FANCM, XPO4,
ZNF195, FAN1, SREK1, CCNT2, MGA, TAF4B, TAF1D, TAS2R19, HERC2P9, NFXL1, ATAD1, ZBTB37, EWSR1, MTBP, RP11-1070B7.3, TTC19, NOC3L, CCDC14, WDR35, EIF4A2, SFMBT1, AC011330.5, AC005042.2, CSPP1, SNX5,
PPHLN1, RYKP1, ZMYM1, HELLS, TAS2R50, RP11-30L15.4, CTPS1, PCNX1, SPICE1, FAM185A, TAS2R31, SLC25A36, KNTC1, MLH3, CENPP, AC064850.4, TAS2R14, CREBZF, RBM39, MPHOSPH9, BIRC6, HECTD2, TATDN2P2, STIL, TAS2R30,
TRPM7, UBR3, MDN1, TAS2R18P, SRSF10, SNX18P1Y, ANAPC5, NF1, TARBP1, CEP295, FANCI, SNX18P25, DCAF13P3, ALG10B, TAF2, PTPN4, HEATR1, RP11-39E3.5, XPO1, GTF2H2C_2, LIG3, PTCD3, CEP192, HNRNPH1, AC018463.4,
SMG1P3, S100PBP, SETD6, HSPBAP1, DHX15, RIMKLB, SHPRH, BTAF1, SMC4, NUDT13, CPLANE1, HERC2P3, POLA1, ASPM, XPO5, RP11-173G21.1, CLASP2, MARCHF6, OTUD3, BRCA2, TOPBP1, TMEM161B, SMG1P4, PLEKHA1, IQCB1,
LARP4, OR7E162P, TBC1D31, SLC4A7, ARMC8, RP1-315G1.1, EED, KIF21A, GPR135, CCNB1IP1P1, NUP98, METTL8, ATM, VPS13A, SMG1, POTEI, RMP64, RBM12, BDP1, ATAD2, CLHC1, TUT4, SCML1, GSTM3P2, WDR11,
MPP3, SETX, SCML2, NHLRC2, USP34, RP11-1264N5.1, TAS2R4, ANKRD36, TNPO1P1, RP11-123N4.4, NAA35, EIF5P2, AKAP10, UTP20, USP24, KRT8P39, PACRGL, HMGB3P14, SMCHD1, RP11-578F21.1, WAPL, METTL3, BRCA1, PRPF39, KCTD9P1,
ZNF207, ZSCAN29, CHUK, SCAF11, WDR27, RP11-343C2.10, KNL1, CLDN20, YY1P1, RANBP17, CEP97, SMC6, CDCA7, ATAD5, MATR3, B3GAT1, KANSL2, RP11-113A11.1, CCAR1, PRTG, SRSF2, ZDHHC17, RP11-107K17.2, USP9X, PARPBP,
GNL3L, AP4E1, AC159540.14, OGT, RNF138P1, ZYG11A, U2SURP, HERC2P2, KCNG3, RP11-75A9.3, SCAI, SYT17, CPSF6, DGKE, POGLUT2P1, RBM22P4, RP11-491H9.3, RP4-728D4.3, GPHRB, KLHL15, RANBP2, HMGB1P14, SLF2, TTC14, SACS,
DDX18P1, CHD1, RP11-401G5.1, VPS26BP1, GFM1, FNBP4, FAM76B, SELENOI, ZDBF2, SMG1P5, TAS2R46, DMD, POLE2, LSG1, LRPPRC, CCDC138, TUBGCP5, EIF3FP1, DDX31, RGPD8, NCBP1, SDHCP3, IREB2, ZC3H14, RP11-556O9.4,
TRA2B, RP11-56B16.1, DHX36, RP11-420K10.1, PHLPP2, DMTF1, MRE11, BRWD1, SRSF7, AL356585.1, AL356585.2, ARID2, MYO19, ZNF780A, CEP85, NUP35, E2F8, SMG1P1, EEF1A1P25, EEF1A1P3, RP11-22B10.3, CCT6A3P, KCTD4, CEMIP2, PNPLA3,
CCT6A2P, LDHAL6CP, MTHFD1P1, RALGAPA1, NUP58, GDAP2, CH17-258A22.4, EXOSC2, VDAC1P4, ENOSF1, PRMT3, NPIPB9, SCO1, C2CD5, RP11-315D16.2, NDUFB4P2, PABPC1P11, RP11-820K3.4, EFCAB13, TASOR2, RP11-737O24.3, POLR2D, KIAA0753, ORC4, THOC1
